Organism: Homo sapiens
Source: Enrichr library Rummagene transcription factors
Set type: gene sets mined from supplementary tables of open-access papers
Resource: https://rummagene.com/

Genes (166):
ACADL ACADM ACOX1 ACOX2 ACOX3 ACSBG1 ACSL1 ACSL3 ACSL4 ACSL5 ACSL6 ADIPOQ AKT1 AKT2 AKT3 ALOX12 ALOX15 ALOX15B ALOX5 ALOX5AP ANGPTL4 APOA1 APOA5 APOC3 AQP7
AQP7B AQP7P3 CASP8 CCL18 CCL3 CCL3L1 CCL3L3 CCL4 CCL4L1 CCL4L2 CCL5 CD14 CD36 CD40 CD80 CD86 CHUK CPT1A CPT1C CPT2 CXCL10 CXCL11 CXCL9 CYP27A1 CYP8B1
DBI DPEP1 EHHADH FABP12 FABP3 FABP4 FABP5 FABP5P3 FADD FADS2 FOS GGT1 GGT2P GGT3P GGTLC1 GGTLC2 GGTLC3 HMGCS2 IFNAR1 IKBKB IKBKE IKBKG IL12A IL12B IL1B
IL6 IL6R ILK IRAK1 IRAK4 IRF3 IRF5 IRF7 JUN LBP LPL LTA4H LTC4S LY96 MAP2K1 MAP2K2 MAP2K3 MAP2K4 MAP2K6 MAP3K7 MAP3K8 MAPK1 MAPK11 MAPK13 MAPK14
MAPK15 MAPK3 MAPK8 MAPK9 ME1 MYD88 NFKB1 NFKB2 NFKBIA NR1H3 OLR1 PCK1 PCK2 PDPK1 PDPK2P PIK3CA PIK3CB PIK3CD PIK3CG PIK3R1 PIK3R2 PIK3R3 PIK3R5 PLA2G2A PLTP
PNPLA8 PPARA PPARD PPARG PTGDS PTGES PTGES2 PTGES3 PTGIS PTGS1 PTGS2 RAC1 RELA RIPK1 RXRA RXRB RXRG SCD SLC27A1 SLC27A2 SLC27A4 SLC27A5 SORBS1 SPP1 STAT1
TBK1 TBXAS1 TICAM2 TLR1 TLR2 TLR3 TLR4 TLR5 TLR6 TLR7 TLR8 TLR9 TNF TOLLIP TRAF3 TRAF6

Set: PMC5058662-oncotarget-07-30037-s006.xls-TLR Arachidonic Acid PPAR-Table S5 The Genes Including TLR Signaling Arachidonic Acid Metabolism And PPAR Signaling Pathway PPARA
Study: PMC5058662
